entropion
Homo sapiens, Harmonizome dataset HPO Gene-Disease Associations

Link: http://compbio.charite.de/hpoweb/showterm?id=HP:0000621
Set type: phenotype
Association: gene-phenotype associations by mapping disease genes to disease phenotypes
Measurement: association by data aggregation

Genes (8):
- POLH (DNA polymerase eta)
- XPC (XPC complex subunit, DNA damage recognition and repair factor)
- ERCC2 (ERCC excision repair 2, TFIIH core complex helicase subunit)
- ZMPSTE24 (zinc metallopeptidase STE24)
- LMNA (lamin A/C)
- DDB2 (damage specific DNA binding protein 2)
- ERCC6 (ERCC excision repair 6, chromatin remodeling factor)
- XPA (XPA, DNA damage recognition and repair factor)
